cysteine-type endopeptidase activator activity
Danio rerio, Gene Ontology annotations

Binds to and increases the activity of a cysteine-type endopeptidase.

Identifier: GO:0140608
Parent terms: is a endopeptidase activator activity
Aspect: molecular function
Evidence codes: IBA biological aspect of ancestor

Genes annotated directly (3):
- bada (BCL2 associated agonist of cell death a): enables, IBA
- pycard (PYD and CARD domain containing): enables, IBA
- si:dkey-10c21.1 (si:dkey-10c21.1): enables, IBA
